Organism: Sus scrofa
Source: Gene Ontology annotations
Aspect: biological process
Evidence codes: IBA biological aspect of ancestor; IEA electronic annotation

Genes annotated directly (2):
- BICD1 (BICD cargo adaptor 1): involved in, IBA
- BICD2 (BICD cargo adaptor 2): involved in, IBA; IEA

Further genes annotated to more specific terms (8):
- CCDC68 (coiled-coil domain containing 68)
- CCDC120 (coiled-coil domain containing 120)
- CEP19 (centrosomal protein 19)
- NIN (ninein)
- NINL (ninein like)
- MAP1S (microtubule associated protein 1S)
- DCTN1 (dynactin subunit 1)
- PCM1 (pericentriolar material 1)

GO term: microtubule anchoring at microtubule organizing center
Any process in which a microtubule is maintained in a specific location in a cell by attachment to a microtubule organizing center.
Identifier: GO:0072393
Synonyms: microtubule anchoring at microtubule organising centre; microtubule anchoring at MTOC
Parent terms: is a microtubule anchoring
Child terms with annotated genes: microtubule anchoring at centrosome (8)
